# FOXD3 (forkhead box D3)

Organism: Homo sapiens
Source: ChEA3 tissue library, prostate
Content: genes co-expressed with the factor in samples of this tissue

Co-expressed genes (300):
RP11-89K11.1, SEPTIN14P19, RPS21P4, RP11-553K23.2, GIMD1, ITLN2, HLA-DRB6, ANOS2P, SIGLEC14, PGBD4P3, GPR65, INHCAP, RP11-141C7.2, RP11-1223D19.1, STRIP1, GPAA1P1, RPL23AP53, HSD3B1, HMGB3P20, CADM3, ADGRE1, LINC00674, GFOD3P, BCORP1, RPL23AP34,
HMGN2P28, ADH1A, RP11-69H7.2, KRT8P47, TSSK1B, FAM91A3P, RP11-885B4.2, UBE2Q2P16, RP11-84A14.6, CLEC19A, ACOT6, GPR79P, TPTE2P1, GOLGA8M, BMS1P21, RP11-894J14.5, PTP4A1P6, RP11-182J1.14, HSD17B13, CDX1, ENPP7P4, RP11-508N22.9, FAM86FP, RP11-342A23.1, UBE2Q2P6,
FAM86KP, ULK4P2, CTD-2547E10.6, ENDOU, SEC16B, H1-12P, C14orf180, RP11-481L19.3, BP-2171C21.2, RP11-98L12.2, OR5BT1P, RP11-382B18.5, RP11-403I13.4, UBE2Q2P11, AC108938.5, RP11-506K19.1, RP11-404P21.9, AC073135.8, CICP6, RBBP4P2, BMS1P3, PFN1P3, DEFB109D, PGA5, FAM238A,
MIPEPP3, OR8T1P, RP11-15B24.3, GLUD1P6, RP11-192I24.1, RP11-433C9.3, AC025263.3, CSPG4P13, ALPI, RPL23AP11, AC004381.8, DEFB131A, REG3A, RP11-266K4.1, RP11-727A23.8, PPP1R2P1, AC055876.1, RP11-23J9.6, CSH1, DEFB109B, RP11-215A19.2, RP11-586K12.13, PARP4P3, AP002884.2, RP11-403P17.5,
RP5-937E21.8, RP1-172N19.1, RP11-303G3.6, ZBTB45P1, RP11-123K3.4, FIGNL2, ESRRAP2, IGKJ2, RP11-369J21.13, SMIM2, SIGLEC22P, OR6E1P, RP11-343C2.7, LA16C-306E5.2, RP11-605P22.1, WFIKKN2, GOLGA2P2Y, RP11-536C10.20, XX-FW81066F1.2, OR5BK1P, TMEM247, CTD-2313N18.7, SRP54-AS1, RP11-1221G12.2, AC007228.8,
AC092835.2, FAM74A3, ANTXRLP1, RP13-228J13.10, RP11-727A23.1, LDC1P, LRRC74BNL, AC016582.2, RP11-77K12.5, RPL23AP51, CSH2, CLDN34, SIGLEC6, ARSLP1, HMGN2P27, RP11-231C14.6, RP11-741G21.1, RP4-614O4.11, HSFY2, AC093063.2, RP11-697N18.3, MRPL35P3, ACKR5, OR9K1P, PYY2,
RP11-402G3.5, RP11-206L10.8, CTXN2, CTD-2285G11.1, CSPG4P5, SULT1A2, RP11-157L3.6, PTCHD3P1, AC005779.2, RP11-193F5.4, TEX21P, GS1-259H13.13, GS1-600G8.4, EEF1DP2, CTD-2649C14.1, GS1-124K5.8, AP005242.1, RBMY2BP, AC131097.4, FAM187B2P, ULK4P1, RP11-392E22.5, CHST4, BCRP7, RP11-407P15.1,
RP13-210D15.4, RAB40AL, RP11-145E5.5, AC090774.2, RP11-402G3.3, CYP4A26P, RP11-844P9.2, RP11-453E17.3, RP11-474N8.9, TRGV1, C5orf67, AC010642.2, RP11-141C7.5, RPL23AP1, AC023908.1, IL21, MRPL42P4, SAA2-SAA4, CTXND1, HMGN2P15, ANKRD62P1, MICE, RPL13P6, NINJ2, CCDC192,
RP11-100G15.10, RP11-106M3.2, RP13-33H18.1, ANKFN1, ZNF705A, OR7E101P, ENPP7P3, RP11-212P7.1, BPIFB9P, OR5AH1P, RP11-795F19.5, SVIL2P, RP11-536C10.12, RP11-98L5.5, BMS1P7, RP11-403F21.4, RP11-81A22.5, RP4-809F18.1, ADGRG3, ATE1OSP, RP11-23J9.7, TRGV5, IDSP1, PDE4DIPP4, IGKJ1,
FER1L5, AL365273.1, ZNF512, RP11-368J21.3, KLF17P2, FUT4, TPTE2P5, RP5-1173I20.1, CCDC33, ENPP7P7, ADH1C, PPP1R2P4, RP11-64D22.5, OR2A1, MRPS31P4, SPTLC1P1, SPDYE18, RP11-551L14.8, RRN3P2, SMURF2P1, ENPP7P1, PLGLB2, WASHC2FP, RFPL1, IMPA1P1,
NRN1L, RPS4XP16, ATXN3L, RP11-74M13.5, RP11-343C2.9, REP15, NME2P1, TBC1D26, RP13-210D15.9, RP11-236F9.2, VPS11, RP11-73B2.6, RP11-119D9.4, CCL27, GPR78, PCBP2, ZCCHC18, RP11-214K3.25, OR5E1P, OR52V1P, GOLGA8O, C3orf85, HCG27, TRDC, NR2E3,
ABCB1, MALRD1, ANKRD18CP, DMBT1, RPL23AP87, RP1-37E16.12, OR7E12P, FGF10, TSSK2, RP11-100G15.12, PRSS51, GUCY2C, RP11-529H20.3, RPSAP41, DASS-23B5.1, DEFB109A, CR848007.2, CAPN3, FAM90A2P, IDI2, TCP10L, LGALS17A, PTPRVP, AC093724.2, CICP4
